Organism: Rattus norvegicus
Source: miEAA, GO Annotations indirect mature

microRNAs (7):
- rno-miR-133a-5p
- rno-miR-21-5p
- rno-miR-29a-3p
- rno-miR-34a-5p
- rno-miR-7a-5p
- rno-miR-7b
- rno-miR-93-5p

microRNA set: positive regulation of amyloid-beta formation (GO:1902004)
